ubiquitin-like protein transferase activity
Dictyostelium discoideum, Gene Ontology annotations

Catalysis of the transfer of a ubiquitin-like from one protein to another via the reaction X-ULP + Y = Y-ULP + X, where both X-ULP and Y-ULP are covalent linkages. ULP represents a ubiquitin-like protein.

Identifier: GO:0019787
Synonyms: small conjugating protein transferase activity
Parent terms: is a aminoacyltransferase activity; is a catalytic activity, acting on a protein
Child terms with annotated genes: ubiquitin-protein transferase activity (144); NEDD8 transferase activity (4); SUMO transferase activity (5); ubiquitin-like protein conjugating enzyme activity (27); ubiquitin-like protein ligase activity (108); UFM1 transferase activity (2)
Aspect: molecular function
Evidence codes: IBA biological aspect of ancestor; IEA electronic annotation; ISS sequence or structural similarity

Genes annotated directly (5):
- ube2m (NEDD8-conjugating enzyme): enables, IEA
- atg3 (autophagy protein 3): enables, IEA
- ubc9 (hypothetical protein): enables, IEA
- atg7 (E1-like enzyme family protein): enables, ISS PMID:12626495
- atg10 (autophagy protein 10): enables, IEA; IBA

Further genes annotated to more specific terms (156):
rnf160, DDB_G0292128, ube2w, DDB_G0271726, DDB_G0283667, DDB_G0268546, DDB_G0271956, DDB_G0273643, DDB_G0280603, DDB_G0270130, DDB_G0283425, nosA, rnf10, DDB_G0284369, DDB_G0270432, DDB_G0280091, DDB_G0283939, DDB_G0288345, DDB_G0288453, DDB_G0270568, DDB_G0284853, cblA-1, DDB_G0285987, DDB_G0291011, DDB_G0290629,
DDB_G0274743, DDB_G0290641, ube2n, rnf113, ufc1, DDB_G0288473, anapc6, pex2, cblA-2, DDB_G0288093, DDB_G0287153, DDB_G0287799, ube2s, DDB_G0287221, pARTg, DDB_G0281595, DDB_G0270200, DDB_G0287847, rbrA, wdr24, DDB_G0278979, pex4, DDB_G0275145, DDB_G0276527, DDB_G0293212,
DDB_G0267718, DDB_G0281777, DDB_G0269704, tipD, DDB_G0273451, DDB_G0283893, DDB_G0278761, DDB_G0274897, DDB_G0282185, DDB_G0286931, DDB_G0273381, DDB_G0292408, DDB_G0281657, DDB_G0285333, pex10, DDB_G0283193, DDB_G0286289, DDB_G0278981, rad18, DDB_G0276047, DDB_G0285705, DDB_G0281181, DDB_G0281679, DDB_G0291612, mip1-1,
DDB_G0273573, DDB_G0282391, DDB_G0279589, DDB_G0288381, DDB_G0285063, DDB_G0275171, DDB_G0294380, DDB_G0272016, ube3a, DDB_G0285989, ppil2, mip1-2, DDB_G0275581, rad6, anapc11, DDB_G0290025, DDB_G0288683, DDB_G0286511, DDB_G0289043, DDB_G0282947, atg5, ubcB, DDB_G0280089, DDB_G0268162, DDB_G0278501,
culA, DDB_G0269498, nosip, DDB_G0285797, DDB_G0293132, ubr7, DDB_G0293300, DDB_G0281929, DDB_G0284325, DDB_G0279263, DDB_G0283475, DDB_G0290971, bre1, DDB_G0288697, maea, fbxA, DDB_G0292642, DDB_G0281833, atg12, DDB_G0281183, DDB_G0287171, DDB_G0287859, DDB_G0291199, amfr, DDB_G0282479,
ube2c, DDB_G0269486, DDB_G0285581, DDB_G0272196, DDB_G0278075, DDB_G0274195, rbx1, DDB_G0270014, DDB_G0281369, DDB_G0277577, DDB_G0283983, DDB_G0292744, DDB_G0290547, DDB_G0268504, DDB_G0280457, DDB_G0280347, DDB_G0276793, DDB_G0275005, DDB_G0274829, DDB_G0278859, DDB_G0277053, anapc10, DDB_G0289341, DDB_G0285763, DDB_G0276809,
DDB_G0272202, DDB_G0279003, cnrK, prp19, DDB_G0279231, DDB_G0280007
